GO term: face morphogenesis
Species: Macaca mulatta
Database: Gene Ontology annotations
Description: The process in which the anatomical structures of the face are generated and organized. The face is the ventral division of the head.
Identifier: GO:0060325
Parent terms: is a anatomical structure morphogenesis; part of head morphogenesis; part of face development
Aspect: biological process
Evidence codes: IBA biological aspect of ancestor; IEA electronic annotation; ISS sequence or structural similarity

Genes annotated directly (2):
- TGFB3 (transforming growth factor beta 3): involved in, IEA; ISS
- CRISPLD2 (cysteine rich secretory protein LCCL domain containing 2): involved in, IBA; IEA

Genes annotated directly: involved in, IEA (11):
CRISPLD1 EP300 MSX1 NIPBL PRICKLE1 PTPN11 RAB3GAP1 RRAS STRA6 TGFB1 TGFB2
